Organism: Homo sapiens
Source: Enrichr library Orphanet Augmented 2021
Set type: genes associated with a disease
Resource: http://www.orphadata.org/

Genes (102):
AMOTL1, CASKIN2, COL4A1, PLXNB1, GTF2IRD1, CHST3, IFT140, GPC1, B4GALT2, TBC1D16, YAP1, MYH10, LAMB2, CD276, DENND2B, HSPG2, GPC6, TEAD3, CCDC8, PTPRU, ABL1, TUSC3, P3H3, ARHGEF17, ADAMTS7,
NXN, FAT1, RHBDF1, FERMT2, SIX5, LRP5, NYNRIN, DAG1, AMOTL2, CCN1, RAI14, NES, KIF7, PKDCC, NFATC4, FBLN1, INHA, CAP2, MFAP2, ENAH, SYDE1, COL4A2, ZNF629, ADCY6, SMO,
HDLBP, PTPRG, COL5A2, MEGF8, CUL7, TEAD1, LRP4, SLIT2, GLIS2, MEIS3, MTSS2, LAMB1, PTPN21, RBFOX2, SMARCA1, BCAR1, DAB2IP, ADGRL2, PTK7, TENM3, SCARA3, PLXNA1, FLNC, COL6A1, ARHGEF25,
FARP1, DLG5, PACSIN3, FZD7, MAST2, PCGF2, SEMA3F, FKBP10, ASAP3, MPDZ, KIRREL1, MAGI1, NLGN2, PTPRF, EFNB3, TJP1, PHLDB1, TEAD2, MID1, AGRN, SERPINH1, FNDC4, ANTXR1, COL4A5, FKBP9,
OBSL1, CNOT12

Set: 3M syndrome ORPHA:2616
